# autosomal recessive nonsyndromic hearing loss 15

Organism: Homo sapiens
Source: GenCC gene-disease validity submissions

Genes (1):
- GIPC3 (GIPC PDZ domain containing family member 3): moderate (autosomal recessive, Ambry Genetics); strong (autosomal recessive, Labcorp Genetics (formerly Invitae)) PMID:249904 PMID:17690910; strong (autosomal recessive, PanelApp Australia) PMID:21326233 PMID:21660509

Identifier: MONDO:0011160
